Organism: Homo sapiens
Source: Gene Ontology annotations
Aspect: biological process
Evidence codes: IDA direct assay; IEA electronic annotation; ISS sequence or structural similarity

Genes annotated directly (3):
- ALOX12 (arachidonate 12-lipoxygenase, 12S type): involved in, IDA PMID:8250832
- ALOX15 (arachidonate 15-lipoxygenase): involved in, ISS; IEA
- ALOX15B (arachidonate 15-lipoxygenase type B): involved in, IDA PMID:27145229

GO term: lipoxin A4 biosynthetic process
The chemical reactions and pathways resulting in the formation of lipoxin A4. Lipoxin A4 is a C20 hydroxy fatty acid having (5S)-, (6R)- and (15S)-hydroxy groups as well as (7E)- (9E)-, (11Z)- and (13E)-double bonds.
Identifier: GO:2001303
Synonyms: lipoxin A4 anabolism; lipoxin A4 biosynthesis; lipoxin A4 formation; lipoxin A4 synthesis; LXA4 anabolism; LXA4 biosynthesis
Parent terms: is a unsaturated fatty acid biosynthetic process; is a long-chain fatty acid biosynthetic process; is a lipoxin biosynthetic process; is a lipoxin A4 metabolic process
